PTPN11
Homo sapiens, miEAA, miRTarBase mature

microRNAs (25):
hsa-miR-6870-3p hsa-miR-548h-3p hsa-miR-942-5p hsa-miR-124-3p hsa-miR-489-3p hsa-miR-6826-5p hsa-miR-548ap-3p hsa-miR-548d-3p hsa-miR-181a-5p hsa-miR-6793-3p hsa-miR-4659a-3p hsa-miR-548z hsa-miR-218-5p hsa-miR-548ac hsa-miR-548bb-3p hsa-miR-6875-3p hsa-miR-548aa hsa-miR-6729-3p hsa-miR-130b-5p hsa-miR-23a-3p hsa-miR-183-5p hsa-miR-193b-3p hsa-miR-548t-3p hsa-miR-320a-3p hsa-miR-4659b-3p
